Disease: Anemia, Diamond-Blackfan, 2
Species: Homo sapiens
Database: DisGeNET, all sources
UMLS: C1853666
Class: Disease or Syndrome

Score 0.1 to 0.3 (1):
DBA2

Score below 0.1, mostly text-mined (7):
AHR, IL6, KCNJ10, RPS19, TNF, BACE2, NUDT11
